# plasma membrane (part 3 of 7)

Organism: Mus musculus
Source: Gene Ontology annotations
Aspect: cellular component
Further genes annotated only to more specific terms: 619
Evidence codes: EXP inferred from experiment; IBA biological aspect of ancestor; IC inferred by curator; IDA direct assay; IEA electronic annotation; IGI genetic interaction; IMP mutant phenotype; IPI physical interaction; ISA sequence alignment; ISM sequence model; ISO sequence orthology; ISS sequence or structural similarity; NAS non-traceable author statement; TAS traceable author statement

The membrane surrounding a cell that separates the cell from its external environment. It consists of a phospholipid bilayer and associated proteins.

Genes annotated directly, continued:
- Grin2c (glutamate receptor, ionotropic, NMDA2C (epsilon 3)): is active in, IBA | located in, EXP PMID:1377365; IEA; ISO; ISS
- Grin2d: is active in, IBA | located in, EXP PMID:1385220; ISS; IEA; ISO
- Grin3b: is active in, IBA | located in, EXP PMID:14602821; IEA
- Grip1: located in, IDA PMID:15207857
- Grm3: is active in, IBA; IEA; ISO | located in, IDA PMID:11591452; IEA
- Grm5: is active in, IBA | located in, IDA PMID:12176012; ISS; IEA; ISO
- Grm8: is active in, IBA | located in, TAS PMID:16045496; IEA; ISO
- Grpr: is active in, IBA | located in, IDA PMID:1671171; EXP PMID:1707129; IEA; ISO
- Gsdma3: located in, EXP PMID:27281216; IEA; ISO
- Gsdmd (gasdermin D): is active in, IDA PMID:27339137; IDA (part of intestinal epithelial cell) PMID:35705808; ISO | located in, IDA PMID:27383986; EXP PMID:27418190; EXP PMID:38530158; EXP PMID:38538834; 2 more
- Gypa: is active in, IBA | located in, IDA (part of erythrocyte) PMID:10848813; IDA (part of erythrocyte) PMID:12940824; ISO
- H13: located in, EXP PMID:16730383; IEA
- H2-Aa: located in, IDA PMID:11854359
- H2-Ab1: located in, IDA PMID:11854359; IDA (part of B cell) PMID:7679955; IDA PMID:7985028; IDA PMID:8638109; 1 more
- H2-D1: located in, IDA PMID:14735325; ISO
- H2bc21: colocalizes with, ISO
- H60b: located in, EXP PMID:18209064; IEA
- H60c (histocompatibility 60c): located in, IDA PMID:18209064; IEA
- Has1: is active in, IDA PMID:10455188; IDA PMID:8626618; IBA | located in, IEA; ISO
- Has2: is active in, IDA PMID:10455188; IBA | located in, ISS; IEA; ISO
- Has3: is active in, IDA PMID:10455188; IBA | located in, EXP PMID:16014622; IEA; ISO
- Havcr2: is active in, IBA; IEA; ISO | located in, TAS; ISO
- Hbegf: is active in, IBA | located in, IDA PMID:9857183; IEA
- Hcar1: is active in, IBA; ISO | located in, ISS; IEA; ISO; ISO PMID:19047060
- Hcn1: located in, EXP PMID:11459060; IMP PMID:22006928; IDA PMID:30886335; EXP PMID:9630217; 3 more
- Hcn2: located in, EXP PMID:10962006; EXP PMID:11096117; EXP PMID:12034718; EXP PMID:12193608; 6 more
- Hcn3: located in, EXP PMID:12928435; IDA PMID:15923185; IDA PMID:23382386; IEA; 1 more
- Hcn4: located in, EXP PMID:11675786; ISS; IEA; ISO
- Hcst: is active in, IBA; IEA; ISO
- Hepacam: located in, EXP PMID:22405205; IEA; ISO
- Hhip: located in, IDA PMID:10050855; IEA
- Hmgb1: located in, EXP PMID:2461949; IEA; ISO
- Homer1: is active in, IBA | located in, IDA PMID:12176012
- Hpn: is active in, IBA | located in, IDA PMID:12744720; ISS; IEA; ISO
- Hpse: is active in, ISO PMID:24788042
- Hras (Hras proto-oncogene, GTPase): is active in, IBA; ISO PMID:19878719 | located in, TAS; ISS; IEA; ISO; 1 more | part of, IEA
- Hrh1: is active in, IBA; IEA; ISO | located in, EXP PMID:8917588; ISS; IEA; ISO
- Hrh4: is active in, IBA | located in, IC PMID:11561071; ISS; IEA; ISO
- Hs3st3b1: located in, IDA PMID:10520990
- Hsd17b8: located in, IDA (part of liver) PMID:8940387; IDA (part of metanephros) PMID:8940387
- Hsp90b1: located in, IDA (part of sperm) PMID:15252132
- Hspa5: located in, IDA (part of liver) PMID:22837305
- Hspb1: located in, IDA PMID:14627610; IEA; ISO
- Hspd1: located in, IDA (part of sperm) PMID:15252132; IEA; ISO
- Htr1a: is active in, IBA; ISO | located in, EXP PMID:8254366; IEA; ISS; ISO
- Htr1b: is active in, IBA; IEA; ISO | located in, EXP PMID:1557407; IDA PMID:17325130; IEA; ISS; 1 more
- Htr1d: is active in, IBA; ISO | located in, IEA; ISS; ISO
- Htr1f: is active in, IBA; ISO | located in, EXP PMID:1328180; IEA; ISS; ISO
- Htr2a: is active in, IBA; ISO | located in, EXP PMID:21645528; IEA; ISO
- Htr2b: is active in, IBA; ISO | located in, EXP PMID:1426253; IDA PMID:17325130; IEA; ISO
- Htr2c: is active in, IBA; ISO | located in, IEA; ISS; ISO
- Htr3b: is active in, IBA; ISO | located in, IDA PMID:10854267; ISS; IEA; ISO
- Htr4: is active in, IDA (part of intestine goblet cell) PMID:33299969; ISS; IBA; IEA; 1 more | located in, IEA; ISS
- Htr5a: is active in, ISS; IBA; IEA; ISO | located in, IEA; ISS
- Htr5b: is active in, ISS; IBA | located in, IEA; ISS
- Htr6: is active in, ISS; IBA; IEA; ISO | located in, ISS; IEA
- Htr7 (5-hydroxytryptamine (serotonin) receptor 7): is active in, ISS; IBA; IEA; ISO | located in, ISS; IEA; ISO
- Hyal2: located in, IDA PMID:21740893; EXP PMID:26515055; ISS; IEA; 1 more
- Hyal3: located in, EXP PMID:20586096; IEA
- Hyal5: located in, IDA PMID:16330764; IEA
- Icam2: is active in, IBA; IEA; ISO | located in, IDA (part of T cell) PMID:11937524; IDA PMID:16099728; ISS; IEA
- Icam4: is active in, IBA | located in, EXP PMID:12406883; IDA PMID:12406883; IEA
- Icam5: is active in, IBA | located in, IDA PMID:11719200; IDA PMID:15452145; EXP PMID:22187327; IEA
- Icos: is active in, IEA; ISO | located in, IDA (part of T cell) PMID:10760791; ISS; IEA
- Icosl: is active in, ISO | located in, EXP PMID:10549624; IDA PMID:10657606; EXP PMID:11390480; IEA; 1 more
- Ide: located in, EXP PMID:21576244; IEA; ISO
- Ifitm3: is active in, IBA | located in, IDA PMID:24627473; ISS; IEA; ISO
- Ifitm5: is active in, IBA | located in, IDA PMID:18442316; EXP PMID:24715519; ISO; IEA
- Ifnar1: is active in, IBA; ISO | located in, IDA PMID:14532120; EXP PMID:1533935; EXP PMID:24075985; TAS; 2 more
- Ifngr1 (interferon gamma receptor 1): is active in, IBA; IEA; ISO | located in, EXP PMID:2137461; EXP PMID:2530216; EXP PMID:2530582; EXP PMID:2531896; 3 more
- Ifngr2: is active in, IBA; IEA; ISO | located in, ISO
- Igdcc4: located in, IEA; ISA PMID:10708514
- Igf1r: is active in, IBA | located in, IDA (part of ventral prostate gland) PMID:18451178; IDA (part of skeletal muscle tissue) PMID:23695157; IEA; ISO
- Igflr1: is active in, IBA | located in, IDA PMID:21454693; IEA; ISO
- Ighm: located in, EXP PMID:10899913; TAS; IEA
- Igsf11: located in, IEA; ISO PMID:12207903
- Igsf9b: located in, EXP PMID:23751499; IEA
- Il12rb1 (interleukin 12 receptor, beta 1): located in, TAS; ISO
- Il15ra: is active in, IBA | located in, TAS; IDA PMID:20374432; IEA; ISO
- Il17ra: is active in, IBA | located in, IDA PMID:17911633; IEA; ISO
- Il17rb (interleukin 17 receptor B): is active in, IBA | located in, IEA; ISO; ISS PMID:10815801
- Il17rc: is active in, IBA | located in, IDA PMID:17911633; IEA; ISO
- Il20ra: is active in, IBA; IEA; ISO
- Il22ra1: is active in, IBA; ISS PMID:12351624 | located in, IEA
- Il23r (interleukin 23 receptor): located in, TAS; IEA; ISO; ISO PMID:12023369
- Il27ra: is active in, IBA; IEA | located in, TAS
- Il2rg: is active in, IEA; ISO | located in, TAS; ISS; IEA; ISO
- Il4ra: is active in, IEA; ISO | located in, TAS; IEA; ISO
- Il6ra: is active in, ISO | located in, EXP PMID:27893700; TAS; IEA
- Il6st: is active in, ISO | located in, TAS; ISS; IEA; ISO
- Il7r (interleukin 7 receptor): is active in, IEA; ISO | located in, TAS; ISO
- Il9r: is active in, ISO | located in, IDA (part of memory B cell) PMID:30082831; IEA
- Ildr1: is active in, IBA | located in, EXP PMID:23239027; IDA PMID:23863714; EXP PMID:25217574; IEA; 1 more
- Inpp5d: located in, EXP PMID:11567986; EXP PMID:12393695; IEA
- Inpp5j: is active in, IBA | located in, IDA PMID:16280363
- Inppl1: located in, IDA PMID:14502564
- Insr: is active in, IDA PMID:2557333; IDA PMID:35248691; IBA; ISO | located in, IDA PMID:14562105; IDA PMID:24078630; EXP PMID:27322061; IEA; 1 more
- Ipo8: located in, ISA PMID:11943485
- Irgm1: located in, EXP PMID:15294976; IEA
- Irs1 (insulin receptor substrate 1): is active in, IBA | located in, IDA (part of adipocyte) PMID:11375348; IEA; ISO
- Irs2: is active in, IBA | located in, IDA (part of adipocyte) PMID:11375348
- Irs3: located in, IDA (part of adipocyte) PMID:11375348
- Itga3: located in, IDA PMID:14566019; IEA; ISO
- Itga5: is active in, IDA (part of hepatocyte) PMID:36812915 | located in, IDA PMID:12189152; TAS; ISS; IEA; 1 more
- Itga6: colocalizes with, IDA PMID:12189152 | located in, IDA (part of epithelial cell; part of rest of otocyst epithelium) PMID:11891657; IDA PMID:12591243; IDA PMID:12670870; IDA (part of submandibular gland) PMID:8409377; 3 more
- Itgam: is active in, ISO | located in, IDA PMID:8986723; IDA PMID:9862668; IEA; ISO
- Itgav: located in, IDA PMID:14566019; TAS; IEA; ISO
- Itgb1: colocalizes with, IDA PMID:12189152 | is active in, IDA (part of hepatocyte) PMID:36812915; ISO | located in, IDA PMID:12591243; IDA PMID:12670870; IDA PMID:14522949; TAS; 3 more
- Itgb1bp1: located in, IDA PMID:16741948; IEA
- Itgb2l: is active in, ISO | located in, EXP PMID:11461913; EXP PMID:14662885; EXP PMID:9535848; IEA; 1 more
- Itih4: located in, IDA (part of hepatocyte) PMID:11803570
- Izumo1: is active in, IDA (part of spermatocyte) PMID:35960805; IBA; ISO | located in, EXP PMID:25209248; IMP PMID:27309808; IDA PMID:27624483; IDA PMID:36394541; 2 more
- Izumo1r: is active in, IDA PMID:25209248; IBA | located in, EXP PMID:24739963; EXP PMID:27309808; IEA; ISO
- Jag1: located in, IDA PMID:16000382; IDA PMID:16495313; IDA (part of Deiter's cell; part of organ of Corti) PMID:16495313; TAS; 3 more
- Jag2: located in, IDA PMID:10910909; TAS
- Jak2: located in, NAS PMID:11114383; NAS PMID:8943050; ISO
- Jam2: is active in, IBA | located in, EXP PMID:11036763; EXP PMID:25817991; ISS; IEA; 1 more
- Jam3: is active in, IBA | located in, EXP PMID:11053409; EXP PMID:11739175; EXP PMID:16093349; ISS; 2 more
- Jaml: is active in, IBA | located in, IDA PMID:20813954; IEA; ISO
- Jmjd6: located in, IDA PMID:10811223; IDA (part of epithelial cell; part of mammary gland epithelium) PMID:15647754
- Josd1: is active in, IDA PMID:23625928 | located in, IEA
- Jph1: is active in, IBA | located in, IDA PMID:10949023; IEA
- Jph2 (junctophilin 2): is active in, IBA | located in, EXP PMID:10949023; IEA
- Jph3: is active in, IBA | located in, IDA PMID:16809425; IEA
- Katna1: located in, IDA PMID:10445032
- Kcna1: located in, IMP PMID:15361858; EXP PMID:7517498; IEA; ISO
- Kcna2: located in, EXP PMID:12527813; EXP PMID:18509034; EXP PMID:20696761; IMP PMID:21233214; 4 more
- Kcna3 (potassium voltage-gated channel, shaker-related subfamily, member 3): located in, IDA PMID:25644777; IEA; ISO
- Kcna4: located in, EXP PMID:8020965; ISS; IEA; ISO
- Kcna5: located in, EXP PMID:11349004; IDA PMID:15277200; EXP PMID:8226976; IC PMID:8226976; 3 more
- Kcnb1 (potassium voltage gated channel, Shab-related subfamily, member 1): located in, EXP PMID:10506487; EXP PMID:12270920; EXP PMID:14684365; IDA PMID:17767909; 5 more
- Kcnc1: located in, EXP PMID:1400413; EXP PMID:2599109; IEA; ISO
- Kcnc2 (potassium voltage gated channel, Shaw-related subfamily, member 2): located in, EXP PMID:10531438; EXP PMID:11124984; IDA PMID:15317859; EXP PMID:17761775; 5 more
- Kcnc3: located in, EXP PMID:15217387; EXP PMID:18448641; EXP PMID:18539595; EXP PMID:24218544; 3 more
- Kcnd2: located in, EXP PMID:16009497; EXP PMID:17122053; EXP PMID:22098631; EXP PMID:22311982; 4 more
- Kcne3: colocalizes with, ISS; ISO | located in, ISS; IEA; ISO
- Kcnh1: is active in, IBA | located in, IDA PMID:19671703; EXP PMID:23975098; ISS; IEA; 1 more
- Kcnh2: is active in, IBA | located in, IDA (part of 2-cell stage embryo) PMID:14668215; IDA (part of 4-8 cell stage embryo) PMID:14668215; ISS; IEA; 1 more
- Kcnh3: is active in, IBA | located in, IDA PMID:19623261; IDA PMID:19808681; IEA
- Kcnip1: located in, EXP PMID:14572458; IEA; ISO
- Kcnip2: located in, IEA; ISO; ISO PMID:11263977
- Kcnj10: is active in, IBA | located in, IDA (part of astrocyte; part of thalamus) PMID:15310750; IDA (part of astrocyte; part of neocortex) PMID:15310750; IDA (part of astrocyte; part of hippocampus) PMID:15310750; IDA (part of astrocyte; part of main olfactory bulb glomerular layer) PMID:15310750; 1 more
- Kcnj11: is active in, IDA PMID:16924481; IDA PMID:7502040; IBA | located in, IDA PMID:16085792; IEA; ISO
- Kcnj13: is active in, IBA; ISO | located in, EXP PMID:31056263; IDA PMID:31056263; IEA; ISO
- Kcnj16: is active in, IBA | located in, IDA (part of astrocyte; part of neocortex) PMID:15310750; IDA (part of astrocyte; part of main olfactory bulb glomerular layer) PMID:15310750
- Kcnj2: is active in, IBA | located in, EXP PMID:21209095; TAS; IEA; ISO
- Kcnj4: is active in, IBA | located in, EXP PMID:11997254; EXP PMID:16855024; IEA; ISO
- Kcnk1: is active in, IBA | located in, EXP PMID:15540117; EXP PMID:19959478; EXP PMID:24368895; IDA PMID:24496152; 4 more
- Kcnk10: is active in, IBA | located in, EXP PMID:27035965; IEA
- Kcnk18: is active in, IBA | located in, IC PMID:14981085; IDA PMID:20006580; IEA; ISO
- Kcnk2: is active in, IBA | located in, EXP PMID:10321245; EXP PMID:16636285; EXP PMID:17110924; IDA PMID:22354168; 7 more
- Kcnk3: is active in, IBA | located in, EXP PMID:40108405; IEA; ISO
- Kcnk4: is active in, IBA | located in, EXP PMID:27035965; EXP PMID:9628867; ISS; IEA; 1 more
- Kcnk7: is active in, IBA | located in, ISS PMID:10894943
- Kcnk9: is active in, IBA | located in, EXP PMID:28630209; IDA PMID:30416196; ISO; IEA
- Kcnma1: located in, IDA PMID:10517674; IDA (part of smooth muscle cell; part of myometrium inner circular smooth muscle layer) PMID:12952984; TAS; ISS; 1 more
- Kcnmb4: located in, ISS; IEA; ISO; ISS PMID:10804197
- Kcnn1: is active in, IBA | located in, IDA PMID:16055520
- Kcnn2: is active in, IBA | located in, IDA (part of cerebellar cortex) PMID:17347645; EXP PMID:18624921; TAS; IEA; 1 more
- Kcnn3: is active in, IBA | located in, EXP PMID:11557517; IDA PMID:16055520; IEA; ISO
- Kcnn4: is active in, IBA | located in, IC PMID:11724775; ISS; IEA; ISO
- Kcnq1: located in, IDA PMID:16901941; ISS; IEA; ISO
- Kcnq2: located in, EXP PMID:12223552; IDA PMID:16525039; IEA; ISO
- Kcnq3: located in, IDA PMID:16525039; ISS; IEA; ISO
- Kcnq5 (potassium voltage-gated channel, subfamily Q, member 5): located in, EXP PMID:15963599; ISS; IEA; ISO
- Kcns1: located in, IDA PMID:9305895; ISS; IEA; ISO
- Kcns2: located in, IDA PMID:9305895; IEA
- Kcnt1: is active in, IBA | located in, IDA PMID:29124216; IEA; ISO
- Kcnt2: is active in, IBA | located in, EXP PMID:29124216; ISO; IEA
- Kcnu1: located in, IDA PMID:22084117; IEA
- Kctd3 (potassium channel tetramerisation domain containing 3): is active in, IBA | located in, IDA PMID:23382386; IEA
- Kctd7: is active in, IBA | located in, IDA PMID:27742667; IEA; ISO
- Kdr: is active in, IBA; ISO | located in, IDA PMID:20660291; IDA (part of endothelial cell of artery) PMID:23639442; TAS; ISS; 2 more
- Kirrel1: is active in, IBA | located in, IDA PMID:17923684; IEA; ISO
- Kirrel2: is active in, IBA | located in, IDA PMID:26324709; IEA
- Kirrel3 (kirre like nephrin family adhesion molecule 3): is active in, IBA | located in, IDA PMID:12665856; IEA; ISO
- Kiss1r: is active in, IBA; IEA; ISO | located in, ISS; IEA; ISO; ISO PMID:11414709
- Kitl: is active in, IBA | located in, IDA PMID:14525951; ISS; IEA; ISO
- Kl: located in, EXP PMID:10631108; EXP PMID:12204354; EXP PMID:15135068; EXP PMID:9363890; 2 more
- Klra1: located in, TAS PMID:11290784; IEA
- Klra10: located in, TAS PMID:11290784; IEA
- Klra2: located in, TAS PMID:11290784; IEA
- Klra3: located in, TAS PMID:11290784; IEA
- Klra5: located in, TAS PMID:11290784; IEA
- Klra6: located in, TAS PMID:11290784; IEA
- Klra7: located in, TAS PMID:11290784; IEA
- Klra8 (killer cell lectin-like receptor, subfamily A, member 8): located in, TAS PMID:11290784; IEA
- Klrb1a: is active in, IBA | located in, IDA (part of natural killer cell) PMID:19535641; IEA
- Klrb1b: is active in, IBA | located in, IDA PMID:10229823; IDA PMID:10229828; IDA PMID:19535641; IEA
- Klrb1c: is active in, IBA | located in, IDA PMID:10229823; IDA PMID:10229828; IDA PMID:1506685; IDA (part of natural killer cell) PMID:19535641; 2 more
- Klrb1f: is active in, IBA | located in, IDA (part of natural killer cell) PMID:19535641
- Klre1: is active in, IBA | located in, EXP PMID:12782717; IDA (part of natural killer cell) PMID:14707119; EXP PMID:15069013; EXP PMID:18713988; 2 more
- Klri1: is active in, IBA | located in, EXP PMID:18713988; IEA; ISO PMID:15650876
- Klri2: is active in, IBA | located in, ISS; IEA; ISO; ISO PMID:15650876
- Klrk1: is active in, ISO | located in, TAS; IEA; ISO
- Kremen1: is active in, IBA | located in, EXP PMID:27550540; IEA
- Krt19: located in, ISO | part of, IEA
- Krt5: located in, IDA PMID:21464233
- Ksr1: located in, EXP PMID:11741534; EXP PMID:12932319; EXP PMID:23250398; IEA
- Ksr2 (kinase suppressor of ras 2): is active in, IBA | located in, IDA PMID:19560418
- L1cam: is active in, IDA PMID:34380733; IBA | located in, TAS; ISS; IEA; ISO
- Lag3: is active in, IDA PMID:35761082; IBA; IEA; ISO | located in, EXP PMID:8602528; IEA; ISO
- Lamp1: is active in, IBA | located in, EXP PMID:23847195; IEA; ISO
- Lamp5: is active in, IBA | located in, IDA PMID:17215451; IEA; ISO
- Large1: is active in, IMP PMID:15389724
- Lat: is active in, IEA; ISO | located in, TAS PMID:9729044; IEA; ISO
- Lck: colocalizes with, IDA PMID:3262426 | is active in, IBA; ISO | located in, EXP PMID:12218089; IEA; ISO
- Ldlr: is active in, IMP PMID:8798405; IBA | located in, IDA (part of cerebral cortex; part of neuron; part of dentate gyrus of hippocampal formation; part of cerebellum; part of Purkinje cell) PMID:20005821; TAS; ISS; IEA; 1 more
- Ldlrad3: is active in, IBA | located in, IDA (part of CNS neuron (sensu Vertebrata); part of cerebral cortex) PMID:21795536; IEA; ISO
- Lepr (leptin receptor): located in, TAS PMID:9102398; TAS; ISS; IEA; 1 more
- Lgr4 (leucine-rich repeat-containing G protein-coupled receptor 4): located in, IDA PMID:21693646; IEA; ISO
- Lgsn: located in, IDA (part of secondary lens fiber) PMID:18178558
- Lhcgr: is active in, IBA | located in, IDA PMID:10493819; ISS; IEA; ISO
- Lhfpl5: is active in, IBA | located in, IDA PMID:23217710; TAS; IEA
- Lifr: is active in, ISO | located in, IEA
- Lilrb4a: is active in, IBA | located in, EXP PMID:10982834; EXP PMID:11323698; EXP PMID:8855262; EXP PMID:8977169; 1 more
- Lilrb4b: is active in, IBA | located in, EXP PMID:10630292; EXP PMID:10982834; EXP PMID:11046024; IEA
- Lima1: is active in, IBA | located in, EXP PMID:29880681; IEA; ISO
- Lin7b: is active in, IBA | located in, IDA PMID:10341223; IEA
- Lingo1: is active in, IBA | located in, EXP PMID:18186492; IEA; ISO
- Lmbr1l: is active in, IBA | located in, EXP PMID:31073040; IEA; ISO
- Lmbrd1: located in, IDA PMID:24078630; IEA
- Lnpep: is active in, IBA | located in, IDA PMID:15800058; IEA; ISO
- Lnx2: located in, IDA PMID:25279559
- Lpar1: is active in, IBA; ISO | located in, EXP PMID:18157949; EXP PMID:21821728; IDA PMID:8922387; IDA PMID:9600933; 2 more
- Lpar4: is active in, IBA | located in, IDA PMID:17166850; IEA; ISO
- Lpl: located in, EXP PMID:20620994; EXP PMID:24726386; EXP PMID:27811232; IEA
- Lrba: located in, IDA PMID:11254716; IEA
- Lrch4 (leucine-rich repeats and calponin homology (CH) domain containing 4): located in, IDA (part of macrophage) PMID:16449650; EXP PMID:30523158; IEA
- Lrig1: is active in, IBA | located in, EXP PMID:12067728; IEA; ISO
- Lrp1: is active in, IBA | located in, IDA PMID:3266596; ISS; IEA; ISO
- Lrp2: is active in, IBA | located in, IDA (part of vestibular dark cell; part of vestibular system) PMID:16901941; ISO
- Lrp4: is active in, IBA | located in, IDA PMID:16263759; IDA PMID:24140340; IEA
- Lrp6: is active in, ISO | located in, EXP PMID:12581525; IDA PMID:18505367; IDA (part of B cell) PMID:18948618; IEA; 2 more
- Lrp8: is active in, IBA; ISO | located in, TAS PMID:11294845; ISS; IEA; ISO
- Lrpap1: is active in, IBA | located in, IEA; ISO PMID:16263759
- Lrrc19: is active in, IBA | located in, IDA PMID:19679103
- Lrrc52: located in, EXP PMID:22084117; TAS; IEA
- Lrrc8a: is active in, IBA | located in, EXP PMID:24782309; IDA PMID:29769723; IDA PMID:30135305; ISS; 2 more
- Lrrc8c: is active in, IBA | located in, EXP PMID:29769723; ISS; IEA; ISO
- Lrrc8d: is active in, IBA | located in, IDA PMID:29773801; ISS; IEA; ISO
- Lrrk2: is active in, IBA | located in, IDA PMID:17341485; IEA; ISO
- Lrrn4: is active in, IBA | located in, IDA PMID:15870286
- Lsr: is active in, IBA | located in, IDA PMID:15265030; EXP PMID:21245199; TAS; IEA; 1 more
- Ltb: located in, TAS PMID:9133428; TAS PMID:9256477; TAS; IEA; 1 more
- Ltk: is active in, IBA; IEA; ISO | located in, EXP PMID:2836739; IEA
- Ly6e (lymphocyte antigen 6 family member E): is active in, IBA | located in, EXP PMID:9575182; IEA
- Ly6g6e: is active in, IBA | located in, EXP PMID:17008713; IDA PMID:26276394; IEA
- Ly6i (lymphocyte antigen 6 family member I): is active in, IBA | located in, TAS PMID:10807778; IEA
- Ly6k: located in, IDA PMID:27005865; IEA
- Lyn: is active in, IBA; ISO | located in, IDA PMID:19064729; IEA; ISO
- Lynx1: is active in, IBA | located in, IDA (part of CNS neuron (sensu Vertebrata); part of amygdala) PMID:11906696; IDA (part of pyramidal neuron; part of cerebral cortex) PMID:11906696; IEA
- Lyve1: is active in, IBA | located in, IDA PMID:11278811; IEA; ISO
- Maea (macrophage erythroblast attacher): located in, EXP PMID:17071116; IEA; ISO
- Mag: is active in, IBA | located in, IDA PMID:39327467; EXP PMID:7533044; IDA PMID:9482783; ISS; 2 more
- Magee1: located in, IDA PMID:14623885; IEA
- Magi2: located in, IDA PMID:16870733; IEA; ISO
- Map3k12 (mitogen-activated protein kinase kinase kinase 12): located in, IDA PMID:8663324; IEA
- Map7: located in, IDA PMID:14517216
- Mapk10: located in, IDA PMID:17724133
- Mapk8ip3 (mitogen-activated protein kinase 8 interacting protein 3): located in, IDA (part of Purkinje cell; part of cerebellar cortex) PMID:16606357
- Marchf7: located in, IDA (part of kidney cell; part of embryonic cell (metazoa)) PMID:18410486; ISO
- Marcks: is active in, IBA | located in, EXP PMID:30185885; IEA; ISO
- Marco: located in, EXP PMID:7867067; TAS; IEA; ISO
- Marveld2: located in, EXP PMID:16365161; EXP PMID:17186462; EXP PMID:26677943; IEA; 1 more
- Mast1: located in, EXP PMID:10404183; IEA
- Mcam: is active in, IBA | located in, IEA; ISO; ISO PMID:11255016
- Mcf2l: located in, EXP PMID:17000758; IEA; ISO
- Mchr1: is active in, IBA; ISO | located in, IDA PMID:15950311; IDA PMID:23029470; ISS; IEA; 1 more
- Mcoln3: is active in, IBA | located in, IDA PMID:12403827; ISO
- Megf10: is active in, IBA | located in, IDA PMID:17643423; IDA PMID:28498977; IEA; ISO
- Mep1a: is active in, ISO PMID:22923609
- Mesd (mesoderm development LRP chaperone): located in, IDA PMID:16263759
- Mfsd2a: is active in, IBA | located in, IDA PMID:23209793; IMP PMID:24828040; IEA; ISO
- Mfsd2b: is active in, IDA PMID:29563527; IBA; ISO | located in, IDA PMID:29045386; EXP PMID:33863882; IEA; ISO
- Mfsd6: is active in, IBA | located in, IDA PMID:17010536; IEA; ISO
- Mib2: located in, IDA (part of oocyte) PMID:34635817
- Micall2: is active in, IBA | located in, IDA PMID:18094055; IEA
- Mill1 (MHC I like leukocyte 1): is active in, ISO | located in, EXP PMID:16920948; IEA; ISO
- Mill2: is active in, ISO | located in, EXP PMID:16920948; IEA; ISO
- Milr1: located in, NAS PMID:20526344; IEA
- Minpp1: is active in, IDA PMID:10938126 | located in, IEA
- Mip: is active in, IBA | located in, IDA PMID:12835653; IDA PMID:18056999; IDA (part of primary lens fiber) PMID:9620080; ISS; 2 more
- Mlc1: is active in, IBA | located in, IDA PMID:15367490; ISS; IEA; ISO
- Mlkl: is active in, ISO | located in, IDA PMID:32200799; ISS; IEA; ISO
- Mmgt1: located in, IDA PMID:18057121
- Mmgt2: located in, IDA PMID:18057121
- Mmp14: is active in, IBA; ISO | located in, TAS; ISS; IEA; ISO
- Mmp2: located in, IDA (part of cardiac muscle cell; part of heart left ventricle) PMID:17349656
- Mmp24: is active in, IBA | located in, IDA PMID:14990567; IEA
- Mmp25: is active in, IBA | located in, IDA (part of nervous system) PMID:20809987; IEA; ISO
- Mosmo: located in, IDA PMID:29290584; IEA
- Mpzl2: is active in, IBA | located in, IDA (part of thymocyte; part of thymus) PMID:9585423
- Mr1: located in, EXP PMID:12794138; ISS; IEA; ISO
- Mrgprd: is active in, IDA PMID:30339496; ISS; IBA; IEA; 1 more | located in, IEA
- Mrgpre: is active in, IDA PMID:40446798; IBA; IEA; ISO | located in, IEA
- Ms4a2: is active in, IBA | located in, IDA PMID:2527850
- Ms4a4b: located in, IDA PMID:10878334
- Msn: is active in, IBA | located in, EXP PMID:9856983; IEA; ISO
- Msr1: is active in, IBA; IEA; ISO | located in, IMP (part of microglial cell; existence overlaps neonate stage) PMID:11240025; TAS
- Mst1r: is active in, IBA | located in, IDA PMID:12606483
- Mtmr1: located in, IDA PMID:12217958; IEA
- Mtnr1b: is active in, IBA | located in, IEA; ISA PMID:8923472
- Mtss2: located in, IDA PMID:18413296
- Muc21: is active in, IBA | located in, IDA PMID:20388707
- Musk (muscle, skeletal, receptor tyrosine kinase): is active in, IBA | located in, IDA PMID:14678832; IDA PMID:19038220; TAS PMID:7624144; TAS; 1 more
- Mxra8: located in, EXP PMID:14603461; EXP PMID:18366072; EXP PMID:22492581; IEA; 1 more
- Myd88: is active in, IBA; IEA; ISO | located in, IDA PMID:16751103
- Mymk: located in, IDA PMID:23868259; IDA PMID:28681861; IDA PMID:28860190; IEA; 1 more
- Mymx: is active in, IBA | located in, IDA PMID:28386024; IDA PMID:28569745; IDA PMID:28569755; IDA PMID:30197239; 1 more
- Myo1c: is active in, IBA | located in, IDA PMID:12490950; IEA; ISO
- Myo1g: is active in, IBA | located in, IDA PMID:19968988; EXP PMID:24310084; IDA PMID:25083865; ISO; 1 more
- Myo6: is active in, IBA | located in, IPI with Gipc1 PMID:15975910
- Myof: is active in, IBA | located in, EXP PMID:16280346; EXP PMID:17702744; IEA; ISO
- Nat3: located in, IDA PMID:12537539
- Nbea: located in, IDA PMID:11102458
- Ncmap: located in, IDA PMID:18650334; IEA
- Ncstn: is active in, IBA | located in, IDA PMID:12646573; IDA PMID:18201567; IDA PMID:21187406; TAS; 3 more
- Nectin1: is active in, IDA PMID:21798896; IBA; IEA; ISO | located in, EXP PMID:11827984; IEA; ISO
- Nectin2: is active in, IBA; IEA; ISO | located in, IDA PMID:12826663; ISS; IEA
- Nectin3 (nectin cell adhesion molecule 3): is active in, IDA PMID:21798896; IBA | located in, IDA PMID:12826663; IEA; ISO
- Nedd4: located in, EXP PMID:18286479; IEA; ISO
- Nedd4l: colocalizes with, ISO
- Nedd9: colocalizes with, IBA | located in, ISO
- Negr1: is active in, IBA | located in, IDA PMID:22844493; IEA; ISO PMID:27940359
- Net1: located in, IDA PMID:23184663
- Neu3: located in, IDA PMID:14970224; EXP PMID:17708748; ISS; IEA; 2 more
- Neu4: located in, IDA PMID:22393058; IEA; ISO
- Neurl1a: is active in, IBA | located in, IDA PMID:11997106; IEA; ISO
- Nfasc: is active in, IBA | located in, IDA PMID:15479642; TAS; IEA; ISO
- Ngfr: is active in, IBA | located in, IDA (part of midgut) PMID:10536054; EXP PMID:11559852; EXP PMID:1317267; EXP PMID:22155786; 5 more
- Nherf4: located in, EXP PMID:26756164; IEA; ISO
- Nin: located in, IDA (part of yolk sac) PMID:19841136
- Ninj1 (ninjurin 1): is active in, IDA PMID:38396301; IBA; ISO | located in, EXP PMID:24917672; IEA | part of, IDA PMID:27815839; IDA PMID:31091274; IDA PMID:33472215
- Nipa1: located in, IDA PMID:17166836; IEA
- Nipa2: located in, IDA PMID:18667602; IEA; ISO
- Nkain1 (Na+/K+ transporting ATPase interacting 1): is active in, IBA | located in, IDA PMID:17606467; IEA
- Nkain2: is active in, IBA | located in, IDA PMID:17606467; IEA
- Nlgn1: located in, IMP PMID:10892652; NAS PMID:18084303; ISS; IEA; 1 more
- Nlgn2: located in, IDA PMID:37865312; IEA; ISO
- Nlgn3: is active in, IBA | located in, EXP PMID:17897391; IDA PMID:37865312; IEA; ISO
- Nlgn4l: located in, IDA PMID:18227507; EXP PMID:21282647; IEA; ISO
- Nln: located in, IDA PMID:22039052
- Nmur1: is active in, IBA | located in, IC PMID:15635449; IEA
- Nos3: is active in, IBA; ISO PMID:16679407 | located in, IEA; ISO
- Nostrin: is active in, ISO PMID:16807357 | located in, ISS; IEA; ISO
- Notch1 (notch 1): is active in, IBA | located in, IC PMID:10551863; EXP PMID:10882062; IDA (part of epidermis suprabasal layer) PMID:17079689; EXP PMID:22778262; 6 more
- Notch2: located in, IC PMID:10551863; IDA (part of oocyte) PMID:34635817; TAS; ISS; 2 more
- Notch3: is active in, IBA | located in, IC PMID:10551863; IDA (part of epidermis suprabasal layer) PMID:17079689; TAS; ISS; 2 more
- Nox3: is active in, IBA | located in, IDA PMID:17140397; IEA
- Noxa1: located in, EXP PMID:16814099; IEA

Identifier: GO:0005886
Synonyms: cell membrane; cellular membrane; cytoplasmic membrane; plasmalemma
Parent terms: is a membrane; part of cell periphery
Child terms with annotated genes: cornified envelope (66); immunological synapse (53); phagocytic cup (35); external side of plasma membrane (490); cytoplasmic side of plasma membrane (183); lateral plasma membrane (82); extrinsic component of plasma membrane (131); leading edge membrane (212); cell trailing edge membrane (2); growth cone membrane (9); sarcolemma (186); cell body membrane (41); tetraspanin-enriched microdomain (10); sperm plasma membrane (24); plasma membrane region (1599); plasma membrane protein complex (658); apical plasma membrane urothelial plaque (4)
